# TG(18:1(11Z)/14:0/20:2n6)

Organism: Homo sapiens
Source: Harmonizome dataset HMDB Metabolites of Enzymes
Set type: metabolite
Association: protein-metabolite associations by manual literature curation
Measurement: association by literature curation

Genes (34):
- SLC27A1 (solute carrier family 27 member 1)
- CETP (cholesteryl ester transfer protein)
- PNLIPRP1 (pancreatic lipase related protein 1)
- CES1 (carboxylesterase 1)
- P4HB (prolyl 4-hydroxylase subunit beta)
- MTTP (microsomal triglyceride transfer protein)
- DGAT2 (diacylglycerol O-acyltransferase 2)
- APOA4 (apolipoprotein A4)
- LIPF (lipase F, gastric type)
- MOGAT3 (monoacylglycerol O-acyltransferase 3)
- DGAT1 (diacylglycerol O-acyltransferase 1)
- PLB1 (phospholipase B1)
- APOC3 (apolipoprotein C3)
- PNLIP (pancreatic lipase)
- APOA1 (apolipoprotein A1)
- LPL (lipoprotein lipase)
- APOA5 (apolipoprotein A5)
- PNLIPRP2 (pancreatic lipase related protein 2 (gene/pseudogene))
- PNPLA3 (patatin like domain 3, 1-acylglycerol-3-phosphate O-acyltransferase)
- CD36 (CD36 molecule (CD36 blood group))
- CPT1A (carnitine palmitoyltransferase 1A)
- CPT1B (carnitine palmitoyltransferase 1B)
- LIPG (lipase G, endothelial type)
- MOGAT2 (monoacylglycerol O-acyltransferase 2)
- APOB (apolipoprotein B)
- MOGAT1 (monoacylglycerol O-acyltransferase 1)
- LIPE (lipase E, hormone sensitive type)
- LIPC (lipase C, hepatic type)
- MGLL (monoglyceride lipase)
- CPT2 (carnitine palmitoyltransferase 2)
- CEL (carboxyl ester lipase)
- PNPLA4 (patatin like domain 4, phospholipase and triacylglycerol lipase)
- LIPA (lipase A, lysosomal acid type)
- APOE (apolipoprotein E)

Link: http://www.hmdb.ca/metabolites/HMDB49080
